chorion mesoderm
Mus musculus, Alliance of Genome Resources curated wild-type expression

Identifier: EMAPA:16114
Parent terms: is a extraembryonic mesoderm; part of chorion
Aspect: anatomical structure

Genes expressed here (14):
- Flt1 (FMS-like tyrosine kinase 1): (TS11, RNA in situ) PMID:8573716
- Ahnak (AHNAK nucleoprotein): (TS11, RNA in situ) PMID:11284963; (TS11, immunohistochemistry) PMID:14516657
- Tbx3 (T-box 3): (TS11, RNA in situ) PMID:8853987
- Atrx (ATRX, chromatin remodeler): (TS11, immunohistochemistry) PMID:16628246
- Grn (granulin): (TS11, RNA in situ) PMID:12889069
- Igf2 (insulin-like growth factor 2): (TS11, RNA in situ) PMID:1964408
- Tbx20 (T-box 20): (TS11, RNA in situ) PMID:11118890
- Smad1 (SMAD family member 1): (TS11, RNA in situ) PMID:11566864
- Msx1 (msh homeobox 1): (TS11, RNA in situ) PMID:27435625
- Mixl1 (Mix paired-like homeobox): (TS11, immunohistochemistry) PMID:24632399
- Bmp4 (bone morphogenetic protein 4): (TS11, RNA in situ) PMID:11566864; (TS11, RNA in situ) PMID:27061115
- Smad5 (SMAD family member 5): (TS11, RNA in situ) PMID:11566864
- Bmp2 (bone morphogenetic protein 2): (TS11, RNA in situ) PMID:8898212; (TS11, RNA in situ) PMID:7605753; 1 more
- Msx2 (msh homeobox 2): (TS11, RNA in situ) PMID:27435625
